Organism: Homo sapiens
Source: miEAA, GO Annotations indirect mature

microRNAs (127):
hsa-miR-373-3p, hsa-miR-6879-5p, hsa-miR-4271, hsa-miR-4731-5p, hsa-miR-3153, hsa-miR-520b-3p, hsa-miR-373-5p, hsa-miR-3121-5p, hsa-miR-99a-5p, hsa-miR-143-5p, hsa-miR-4668-5p, hsa-miR-4684-5p, hsa-miR-3150a-3p, hsa-miR-6733-5p, hsa-miR-329-3p, hsa-miR-4505, hsa-miR-4639-3p, hsa-miR-6810-5p, hsa-miR-6795-5p, hsa-miR-370-3p, hsa-miR-302a-3p, hsa-miR-1267, hsa-miR-7515, hsa-miR-5007-5p, hsa-miR-193b-3p,
hsa-miR-3692-5p, hsa-miR-371b-5p, hsa-miR-4761-3p, hsa-miR-340-3p, hsa-miR-6739-5p, hsa-miR-6846-5p, hsa-miR-5693, hsa-miR-302d-3p, hsa-miR-6132, hsa-miR-6857-5p, hsa-miR-1343-5p, hsa-miR-93-5p, hsa-miR-6780b-5p, hsa-miR-302b-3p, hsa-miR-4489, hsa-miR-6884-3p, hsa-miR-6729-3p, hsa-miR-520d-3p, hsa-miR-367-5p, hsa-miR-4436b-3p, hsa-miR-6836-5p, hsa-miR-1909-3p, hsa-miR-3187-5p, hsa-miR-7843-5p, hsa-miR-92a-1-5p,
hsa-miR-5698, hsa-miR-181a-3p, hsa-miR-639, hsa-miR-4728-5p, hsa-miR-5787, hsa-miR-4430, hsa-miR-149-3p, hsa-miR-6785-5p, hsa-miR-1287-5p, hsa-miR-3652, hsa-miR-6763-5p, hsa-miR-2355-5p, hsa-miR-1306-5p, hsa-miR-4797-5p, hsa-miR-4646-5p, hsa-miR-519b-3p, hsa-miR-4478, hsa-miR-6794-3p, hsa-miR-520e-3p, hsa-miR-3664-5p, hsa-miR-519c-3p, hsa-miR-616-5p, hsa-miR-501-5p, hsa-miR-4725-3p, hsa-miR-6771-3p,
hsa-miR-3613-3p, hsa-miR-5189-5p, hsa-miR-17-3p, hsa-miR-6883-5p, hsa-miR-2110, hsa-miR-6860, hsa-miR-5589-5p, hsa-miR-4632-5p, hsa-miR-296-3p, hsa-miR-450a-2-3p, hsa-miR-6825-5p, hsa-miR-302c-3p, hsa-miR-122-5p, hsa-miR-6848-5p, hsa-miR-1304-3p, hsa-miR-372-3p, hsa-miR-520a-3p, hsa-miR-3155b, hsa-miR-190a-5p, hsa-miR-455-3p, hsa-miR-939-5p, hsa-miR-6823-5p, hsa-miR-3622b-5p, hsa-miR-3135b, hsa-miR-519a-3p,
hsa-miR-1285-3p, hsa-miR-6827-3p, hsa-miR-328-5p, hsa-miR-320a-3p, hsa-miR-7151-5p, hsa-miR-520c-3p, hsa-miR-6499-3p, hsa-miR-302e, hsa-miR-6893-3p, hsa-miR-6735-5p, hsa-miR-6722-3p, hsa-miR-1178-3p, hsa-miR-3934-3p, hsa-miR-548c-3p, hsa-miR-3929, hsa-miR-484, hsa-miR-3202, hsa-miR-362-3p, hsa-miR-6805-5p, hsa-miR-3155a, hsa-miR-504-3p, hsa-miR-612, hsa-miR-4722-5p, hsa-miR-204-3p, hsa-miR-6887-5p,
hsa-miR-6774-5p, hsa-let-7b-5p

microRNA set: establishment or maintenance of cell polarity regulating cell shape (GO:0071963)
